Organism: Homo sapiens
Source: Gene Ontology annotations
Aspect: biological process
Evidence codes: IBA biological aspect of ancestor; IDA direct assay; IEA electronic annotation

Genes annotated directly (2):
- PDE9A (phosphodiesterase 9A): involved in, IDA PMID:25799991; IBA; IEA
- PDE2A (phosphodiesterase 2A): involved in, IDA PMID:19828435; IBA

Genes annotated directly: involved in, IEA (4):
PDE5A, PDE10A, PDE1A, GNAT1

GO term: cGMP catabolic process
The chemical reactions and pathways resulting in the breakdown of cyclic GMP, guanosine 3',5'-phosphate.
Identifier: GO:0046069
Synonyms: cGMP breakdown; cGMP catabolism; cGMP degradation
Parent terms: is a purine ribonucleotide catabolic process; is a cyclic nucleotide catabolic process; is a cGMP metabolic process
